# TNF/stress-related signaling

Organism: Homo sapiens
Source: Enrichr library BioPlanet 2019
Set type: genes taking part in a curated pathway
Resource: https://tripod.nih.gov/bioplanet/

Genes (27):
JUN, MAP3K1, CHUK, IKBKB, MAP2K4, MAP4K4, TANK, MAP3K14, MAP4K2, MAP2K3, CASP2, BAG4, NFKB1, IKBKG, TNFRSF1A, ATF1, RIPK1, TRAF2, TRADD, CRADD, TNF, MAPK14, MAPK8, MAP2K7, NFKBIA,
RELA, MAP2K6
